Organism: Homo sapiens
Source: TransmiR v3, ChIP-seq

Level 1: binding at a predicted promoter (20):
hsa-mir-12136, hsa-mir-1248, hsa-mir-1302-10, hsa-mir-1302-3, hsa-mir-130b, hsa-mir-191, hsa-mir-301b, hsa-mir-3128, hsa-mir-3176, hsa-mir-3178, hsa-mir-3188, hsa-mir-425, hsa-mir-4728, hsa-mir-4793, hsa-mir-5093, hsa-mir-5587, hsa-mir-6782, hsa-mir-6787, hsa-mir-6859-2, hsa-mir-7-3

Level 2: binding at a promoter supported by high-throughput data (27):
hsa-mir-2909, hsa-mir-6748, hsa-mir-1914, hsa-mir-6759, hsa-mir-3680-1, hsa-mir-33a, hsa-mir-941-3, hsa-mir-6859-3, hsa-mir-6866, hsa-mir-941-5, hsa-mir-937, hsa-mir-762, hsa-mir-558, hsa-mir-941-4, hsa-mir-647, hsa-mir-6882, hsa-mir-3132, hsa-mir-941-1, hsa-mir-324, hsa-mir-1539, hsa-mir-941-2, hsa-mir-6514, hsa-mir-5001, hsa-mir-4512, hsa-mir-5000,
hsa-mir-591, hsa-mir-1287

Transcription factor: AKAP8 (A-kinase anchoring protein 8)
